PMC10363146-41598 2023 38681 MOESM1 ESM.pdf-443-ELK3 ELK3
Homo sapiens, Enrichr library Rummagene transcription factors

Study: PMC10363146
Set type: gene sets mined from supplementary tables of open-access papers
Resource: https://rummagene.com/

Genes (26):
- ERLIN1 (ER lipid raft associated 1)
- CNBP (CCHC-type zinc finger nucleic acid binding protein)
- HIVEP2 (HIVEP zinc finger 2)
- GPATCH2 (G-patch domain containing 2)
- EPC1 (enhancer of polycomb 1)
- ZEB1 (zinc finger E-box binding homeobox 1)
- UTP25 (UTP25 small subunit processome component)
- EPAS1 (endothelial PAS domain protein 1)
- LATS2 (large tumor suppressor kinase 2)
- SPRED3 (sprouty related EVH1 domain containing 3)
- TM4SF1 (transmembrane 4 L six family member 1)
- NOL4L (nucleolar protein 4 like)
- ITGB1 (integrin subunit beta 1)
- JOSD1 (Josephin domain containing 1)
- ETV3 (ETS variant transcription factor 3)
- RAPGEF5 (Rap guanine nucleotide exchange factor 5)
- DIAPH2 (diaphanous related formin 2)
- NOC3L (NOC3 like DNA replication regulator)
- CREB1 (cAMP responsive element binding protein 1)
- MYO1B (myosin IB)
- H3-3A (H3.3 histone A)
- HEATR1 (HEAT repeat containing 1)
- RGS9 (regulator of G protein signaling 9)
- H3-5 (H3.5 histone)
- SRGAP2 (SLIT-ROBO Rho GTPase activating protein 2)
- SMC6 (structural maintenance of chromosomes 6)
